Organism: Mus musculus
Source: miEAA, miRTarBase mature

microRNAs (8):
- mmu-miR-129-1-3p
- mmu-miR-3110-5p
- mmu-miR-5125
- mmu-miR-3085-3p
- mmu-miR-3064-5p
- mmu-miR-1927
- mmu-miR-3059-5p
- mmu-miR-129-2-3p

microRNA set: Rft1
